GO term: protein maturation
Species: Schizosaccharomyces pombe
Database: Gene Ontology annotations
Description: Any process leading to the attainment of the full functional capacity of a protein.
Identifier: GO:0051604
Parent terms: is a protein metabolic process; part of gene expression
Child terms with annotated genes: protein folding (110); peptide pheromone maturation (3); peptidyl-hypusine biosynthetic process (2); protein lipoylation (3); attachment of GPI anchor to protein (5); protein processing (29); CAAX-box protein maturation (2); GPI anchored protein biosynthesis (30)
Aspect: biological process
Evidence codes: EXP inferred from experiment; IBA biological aspect of ancestor; IC inferred by curator; IEA electronic annotation; IMP mutant phenotype; ISO sequence orthology; ISS sequence or structural similarity; NAS non-traceable author statement

Genes annotated directly (10):
- atx1 (Cu chaperone Atx1): involved in, EXP PMID:18723604; IBA
- ccs1 (superoxide dismutase Cu chaperone Ccs1): involved in, IMP PMID:15107426
- lto1 (ribosome biogenesis protein Lto1): involved in, ISS
- naa10 (NatA N-acetyltransferase complex catalytic subunit Naa10): involved in, IC; IBA
- naa15 (NatA N-acetyltransferase complex regulatory subunit Naa15): involved in, IC; IEA
- naa35 (NatC N-acetyltransferase complex subunit Mak10): involved in, ISO
- naa40 (histone N-acetyltransferase Naa40/NatD): involved in, EXP PMID:25619998
- naa50 (NatA N-acetyltransferase subunit Naa50): involved in, IC
- nar1 (iron hydrogenase): involved in, IC
- yme1 (i-AAA protease Yme1): involved in, ISO PMID:26182355

Genes annotated directly: involved in, IEA; IBA (6):
- cia2 (sister chromatid cohesion protein)
- mms19 (TFIIH regulator Mms19)
- sec11 (signal peptidase subunit Sec11)
- spc1 (signal peptidase complex subunit Spc1)
- spc2 (signal peptidase subunit Spc2)
- spc3 (signal peptidase subunit Spc3)

Genes annotated directly: involved in, IBA (9):
- fra3 (protein fra3)
- isa1 (Fe-sulfur protein Isa1)
- isa2 (Fe-sulfur protein Isa2)
- lys7 (alpha-aminoadipate reductase phosphopantetheinyl transferase Lys7)
- mia40 (disulfide relay system thiol oxidase subunit Mia40)
- nfu1 (NifU-like protein nfu1)
- SPOM_SPAC823.09C (threonine aspartase)
- ypf1 (aspartic endopeptidase Ypf1)
- zng1 (nucleotide-binding domain-containing protein CobW/HypB/UreG)

Genes annotated directly: involved in, IEA (5):
- dpm1 (dolichyl-phosphate beta-D-mannosyltransferase catalytic subunit Dpm1)
- fra2 (iron-sensor Fra2)
- gpi12 (pig-L family GPI synthesis protein)
- mmp1 (endopeptidase catalytic subunit)
- mmp2 (endopeptidase catalytic subunit)

Genes annotated directly: involved in, NAS (7):
- bpl1 (biotin-protein ligase)
- lip5 (lipoic acid synthetase Lip5)
- naa20 (NatB N-acetyltransferase complex catalytic subunit Naa20)
- naa25 (NatB N-acetyltransferase complex regulatory subunit Naa25)
- naa30 (NatC N-acetyltransferase complex catalytic subunit Naa30)
- naa38 (putative NatC N-acetyltransferase non-catalytic subunit Naa38)
- nat1 (NatA N-acetyltransferase complex subunit)

Further genes annotated to more specific terms (169):
aha1, aim22, aim29, alp1, alp31, alp41, ani2, ape2, ape4, arv1, asa1, atg4, atp10, atp11, atp23, bag101, bag102, bip1, cbp4, cct1, cct2, cct3, cct4, cct5, cct6,
cct7, cct8, cdc123, cdc37, ceo5, cns1, cnx1, cox19, cpy1, cwh43, cwp1, cyp1, cyp3, cyp4, cyp7, cyp8, cyp9, dpm3, dpp1, dpp2, dss1, dys1, erj5, ero11, ero12,
erv2, fkh1, fma1, fma2, gaa1, gab1, git7, gpi1, gpi10, gpi13, gpi14, gpi15, gpi16, gpi17, gpi18, gpi2, gpi3, gpi7, gpi8, gup1, gwt1, hgh1, hsp10, hsp104, hsp16,
hsp20, hsp78, hsp90, icp55, ins1, iph1, isp6, its8, krp1, lip2, lsh1, mam4, mas2, mas5, mcp60, mdj1, mge1, mmd1, mpd1, mug84, mzm1, nas2, nas6, nud3, oct1,
pac4, pat10, pbn1, pdi1, pdi2, pdi3, pfd1, pfd2, pfd3, pfd4, pfd5, pfd6, pga1, pga3, plp1, plp2, ppi1, psd1, psd2, psd3, psi1, psp3, pss1, qcr1, rbd1,
rbd3, rce1, ric8, rng3, rot1, rsp1, scj1, sec67, shr3, sks2, smp3, SPOM_SPAC227.19C, SPOM_SPAC630.12, SPOM_SPBC13G1.05, SPOM_SPBC17A3.05C, SPOM_SPBC2G5.01, SPOM_SPBC3E7.07C, SPOM_SPBC3E7.09, SPOM_SPBC543.02C, SPOM_SPBP4H10.19C, SPOM_SPCC1450.15, SPOM_SPCC18.17C, SPOM_SPCC63.13, SPOM_SPCC777.12C, ssa1,
ssa2, ssc1, ssz1, ste24, sti1, ted1, tel2, tim15, tsc1, tti1, tti2, ulp1, ump1, wis2, wos2, xdj1, yta12, zpr1, zuo1
